# retinitis pigmentosa 37

Organism: Homo sapiens
Source: Alliance of Genome Resources disease annotations
Evidence codes: IAGP association of genotype and phenotype

A retinitis pigmentosa that has material basis in mutation in the NR2E3 gene on chromosome 15q23.

Associated genes (1):
- NR2E3 (nuclear receptor subfamily 2 group E member 3): implicated, IAGP

Identifier: DOID:0110399
Synonyms: RP37
Parent terms: is a autosomal dominant disease; is a autosomal recessive disease; is a retinitis pigmentosa
